cell-cell adhesion involved in neuronal-glial interactions involved in cerebral cortex radial glia guided migration
Rattus norvegicus, Gene Ontology annotations

The interaction between two cells that modulates the association of a neuronal cell and a glial cell involved in glial-mediated radial cell migration in the cerebral cortex.

Identifier: GO:0021813
Synonyms: cell-cell adhesion involved in neuronal-glial interactions involved in cerebral cortex glial-mediated radial migration
Parent terms: is a cell-cell adhesion; part of neuronal-glial interaction involved in cerebral cortex radial glia guided migration
Aspect: biological process
Evidence codes: ISO sequence orthology

Genes annotated directly (1):
- Dab1 (DAB adaptor protein 1): acts upstream of or within, ISO
